Organism: Rattus norvegicus
Source: Rat Genome Database disease ontology annotations
Evidence codes: ISO sequence orthology; ISS sequence or structural similarity

Genes annotated directly (7):
- Ttc21b (tetratricopeptide repeat domain 21B): ISO from ClinVar PMID:25741868
- Wdr19 (WD repeat domain 19): ISO from ClinVar PMID:16199547; ISO PMID:23683095
- Nphp1 (nephrocystin 1): ISO from CTD; ISO from ClinVar PMID:10620543
- Iqcb1 (IQ motif containing B1): ISO from ClinVar
- Sdccag8 (SHH signaling and ciliogenesis regulator SDCCAG8): ISO from ClinVar
- Cep164 (centrosomal protein 164): ISO from ClinVar PMID:16199547
- Tmem218 (transmembrane protein 218): ISS from MouseDO

Further genes annotated to more specific terms (4):
- Ddhd2 (DDHD domain containing 2)
- Nphp4 (nephrocystin 4)
- Cep290 (centrosomal protein 290)
- Ift54 (intraflagellar transport 54)

Disease: Senior-Loken syndrome
A syndrome characterized by progressive wasting of the filtering unit of the kidney (nephronophthisis), with or without medullary cystic renal disease, and progressive eye disease.
Identifier: DOID:0050576
Synonyms: juvenile nephronophthisis with Leber amaurosis; renal dysplasia and retinal aplasia; renal dysplasia retinal aplasia; renal-retinal syndrome; Senior-Løken syndrome
Parent terms: is a autosomal recessive disease; is a Leber congenital amaurosis; is a syndrome; is a cystic kidney disease; is a Hereditary Optic Atrophies
Child terms with annotated genes: Senior-Loken syndrome 1 (2); Senior-Loken syndrome 4 (1); Senior-Loken syndrome 5 (1); Senior-Loken syndrome 6 (2); Senior-Loken syndrome 7 (1); Senior-Loken syndrome 8 (1); Senior-Loken syndrome 9 (1)
